# oculopharyngodistal myopathy 1

Organism: Homo sapiens
Source: Alliance of Genome Resources disease annotations
Evidence codes: IAGP association of genotype and phenotype

An oculopharyngodistal myopathy that is characterized by adult-onset ptosis, external ophthalmoplegia, facial muscle weakness, distal limb muscle weakness and atrophy, and pharyngeal involvement, resulting in dysphagia and dysarthria, and that has material basis in heterozygous trinucleotide repeat expansion (CGG) in the 5-prime untranslated region of the LRP12 gene on chromosome 8q22.

Associated genes (1):
- LRP12 (LDL receptor related protein 12): implicated, IAGP

Identifier: DOID:0081297
Synonyms: OPDM1
Parent terms: is a autosomal dominant disease; is a oculopharyngodistal myopathy
